regulatory region RNA binding
Macaca mulatta, Gene Ontology annotations

Binding to a RNA region that regulates a nucleic acid-based process. Such processes include transcription, DNA replication, and DNA repair.

Identifier: GO:0001069
Parent terms: is a transcription regulatory region nucleic acid binding; is a RNA binding
Aspect: molecular function
Evidence codes: IEA electronic annotation

Genes annotated directly (1):
- DHX9 (DExH-box helicase 9): enables, IEA
